# multinucleated neurons, anhydramnios, renal dysplasia, cerebellar hypoplasia and hydranencephaly

Organism: Danio rerio
Source: Alliance of Genome Resources disease annotations
Evidence codes: IEA electronic annotation; TAS traceable author statement

A syndrome that is characterized by severe hydranencephaly with almost complete absence of the cerebral hemispheres, which are replaced by fluid, relative preservation of the posterior fossa structures, and renal dysplasia or agenesis and has material basis in autosomal recessive homozygous mutation in the CEP55 gene on chromosome 10q23.

Associated genes (1):
- cep55l (centrosomal protein 55 like): implicated, TAS (uy25) PMID:31365163 | implicated via orthology, IEA based on CEP55 (Hsa)

Identifier: DOID:0080327
Synonyms: hydranencephaly with renal aplasia-dysplasia; MARCH; MULTINUCLEATED NEURONS-ANHYDRAMNIOS-RENAL DYSPLASIA-CEREBELLAR HYPOPLASIA-HYDRANENCEPHALY SYNDROME
Parent terms: is a autosomal recessive disease; is a syndrome; is a hydranencephaly; is a kidney disease
